osteopetrosis
Mus musculus, Rat Genome Database disease ontology annotations

An osteosclerosis that has material basis in lack of bone resorption which results in abnormally hard and brittle bones.

Identifier: DOID:13533
Synonyms: Albers Schoenberg disease; Albers Schonberg Disease; Albers Schönberg disease; Congenital Osteopetrosis; marble bone; Marble Bone Disease
Parent terms: is a osteosclerosis
Child terms with annotated genes: Worth syndrome (1); ectodermal dysplasia and immunodeficiency 1 (1); autosomal dominant osteopetrosis 1 (2); autosomal dominant osteopetrosis 2 (1); autosomal recessive osteopetrosis 5 (1); autosomal recessive osteopetrosis 8 (1); autosomal recessive osteopetrosis 3 (1); autosomal recessive osteopetrosis 1 (3); autosomal recessive osteopetrosis 2 (1); autosomal recessive osteopetrosis 4 (2); autosomal recessive osteopetrosis 6 (1); autosomal recessive osteopetrosis 7 (1); COLOBOMA, OSTEOPETROSIS, MICROPHTHALMIA, MACROCEPHALY, ALBINISM, AND DEAFNESS (1); Autosomal Recessive Osteopetrosis 9 (1); Autosomal Dominant Osteopetrosis 3 (1)
Evidence codes: IAGP association of genotype and phenotype; IMP mutant phenotype; ISO sequence orthology

Genes annotated directly (22):
- Ca2 (carbonic anhydrase 2): susceptibility, ISO PMID:1301935
- Cd36 (CD36 molecule): ISO from ClinVar PMID:25741868
- Cebpa (CCAAT/enhancer binding protein alpha): IMP PMID:23580622
- Clcn7 (chloride channel, voltage-sensitive 7): IMP PMID:11207362; ISO from CTD; ISO from ClinVar PMID:11741829
- Csf1 (colony stimulating factor 1 (macrophage)): IAGP from MouseDO; ISO PMID:12379742
- Ctsk (cathepsin K): IMP PMID:10469835
- Fermt3 (fermitin family member 3): ISO from CTD PMID:18278053
- Fos (Fos proto-oncogene, AP-1 transcription factor subunit): ISO from ClinVar PMID:25741868
- Fosl1 (fos-like antigen 1): IMP PMID:10655067
- Ghr (growth hormone receptor): ISO PMID:14632687
- Jun (Jun proto-oncogene, AP-1 transcription factor subunit): IMP PMID:15314684
- Lrp5 (low density lipoprotein receptor-related protein 5): ISO from ClinVar PMID:11741193
- Lrrk1 (leucine-rich repeat kinase 1): IAGP from MouseDO
- Maneal (mannosidase, endo-alpha-like): ISO from ClinVar
- Mitf (melanogenesis associated transcription factor): IAGP from MouseDO
- Nup160 (nucleoporin 160): ISO from ClinVar PMID:25741868
- Prelp (proline arginine-rich end leucine-rich repeat): ISO from ClinVar PMID:25741868
- Scn2a (sodium channel, voltage-gated, type II, alpha): ISO from ClinVar PMID:25741868
- Snx10 (sorting nexin 10): ISO from ClinVar PMID:25590979
- Tcirg1 (T cell, immune regulator 1, ATPase, H+ transporting, lysosomal V0 protein A3): ISO from ClinVar PMID:10888887
- Tnfsf11 (tumor necrosis factor (ligand) superfamily, member 11): ISO from CTD PMID:17632511
- Wfs1 (wolframin ER transmembrane glycoprotein): ISO from ClinVar PMID:11244483

Further genes annotated to more specific terms (8):
Tnfrsf11a, Clcnkb, Ikbkg, Ssu72, Ostm1, Ccdc154, Slc4a2, Plekhm1
